GO term: endomembrane system organization
Species: Xenopus laevis
Database: Gene Ontology annotations
Description: A process that is carried out at the cellular level which results in the assembly, arrangement of constituent parts, or disassembly of the endomembrane system.
Identifier: GO:0010256
Synonyms: endomembrane organization; endomembrane system organisation
Parent terms: is a cellular component organization
Child terms with annotated genes: nuclear envelope organization (13); plasma membrane organization (31); endoplasmic reticulum organization (33); Golgi organization (17); endosome organization (14); secretory granule organization (2)
Aspect: biological process
Evidence codes: IEA electronic annotation

Genes annotated directly (3):
- hook2.L (hook microtubule-tethering protein 2 L homeolog): acts upstream of or within, IEA
- hook1.S (hook microtubule-tethering protein 1 S homeolog): acts upstream of or within, IEA
- hook1.L (hook microtubule-tethering protein 1 L homeolog): acts upstream of or within, IEA

Further genes annotated to more specific terms (108):
tmem147.S, pacsin1.S, cav2.L, baiap2l2.S, ubl4a.S, chmp4b.L, cav1.S, mmgt1.S, get4.L, XB5922676.S, XB5957062.L, mmgt1.L, snx33.S, XB5932841.L, cav2.S, pheta1.L, bag6.L, blzf1.S, pheta2.L, get1.L, get3.S, mtss1.L, reep4.S, cav3.L, tbc1d20.L,
emc2.S, jagn1.S, mtss1.2.S, arv1.S, zfyve27.L, cog2.S, vps37b.S, cav1.L, tbc1d20.S, vamp4.L, vamp4.S, reep3.L, chmp7.L, bag6.S, emc2.L, lmna.L, atl2.L, vps37b.L, prmt5.S, golga5.L, emc4.L, mtss2.L, sec16a.S, plscr4.L, tmem170a.S,
mtss1.2.L, nomo3.L, spast.S, ankle2.L, ctdnep1.L, lnpk.L, lamtor1.S, jagn1.L, tbc1d20.2.L, sec16a.L, cav3.2.S, pheta2.S, dnajc13.S, dnajc13.L, plscr3.L, reep3.S, plscr2.S, arv1.L, wdr83os.L, mtss2.S, emc6.S, hook3.S, vps51.L, lnpk.S, trim72.L,
ppp1cc.L, aktip.S, golph3l.S, syt7.L, blzf1.L, ccdc47.S, golga5.S, chmp2a.L, aktip.L, baiap2l1.S, atl3.L, mtss1.S, get1.S, baiap2.L, baiap2l1.L, emc1.L, golph3l.L, XB5932841.S, hace1.L, atr.L, sptssb.L, pacsin2.S, ppp1cc.S, get4.S, emc10.L,
plscr1.L, atl2.S, cav3.2.L, get3.L, uso1.L, uso1.S, serpine2.L, serpine2.S
